very-long-chain (3R)-3-hydroxyacyl-CoA dehydratase activity
Xenopus tropicalis, Gene Ontology annotations

Catalysis of the reaction: a very-long-chain (3R)-3-hydroxyacyl-CoA = H2O + a very-long-chain (2E)-enoyl-CoA. This reaction is the third (dehydration) step of the four-step fatty acid elongation cycle in the endoplasmic reticulum that extends fatty acids of C-16 or longer with an additional 2-C unit.

Identifier: GO:0102158
Synonyms: very-long-chain 3-hydroxyacyl-CoA dehydratase activity
Parent terms: is a (2E)-enoyl-CoA hydratase activity
Aspect: molecular function
Evidence codes: IEA electronic annotation

Genes annotated directly: enables, IEA (4):
- hacd1 (3-hydroxyacyl-CoA dehydratase 1)
- hacd2 (3-hydroxyacyl-CoA dehydratase 2)
- hacd3 (3-hydroxyacyl-CoA dehydratase 3)
- hacd4 (3-hydroxyacyl-CoA dehydratase 4)
